# mitochondrial DNA metabolic process

Organism: Candida dubliniensis CD36
Source: Gene Ontology annotations
Aspect: biological process
Evidence codes: IEA electronic annotation

The chemical reactions and pathways involving mitochondrial DNA.

Genes annotated directly (1):
- CD36_29920 (multifunctional nuclease): acts upstream of or within, IEA

Further genes annotated to more specific terms (1):
- PIF1 (DNA helicase)

Identifier: GO:0032042
Synonyms: mitochondrial DNA metabolism; mtDNA metabolic process; mtDNA metabolism
Parent terms: is a DNA metabolic process
Child terms with annotated genes: mitochondrial DNA repair (1)
